Gene list: MP:0003059 decreased insulin secretion
Species: Mus musculus
Database: Enrichr library MGI Mammalian Phenotype 2017
Set type: genes associated with a phenotype

Genes (84):
- Rps6kb1 (ribosomal protein S6 kinase B1)
- Sertad1 (SERTA domain containing 1)
- Chgb (chromogranin B)
- Adipoq (adiponectin, C1Q and collagen domain containing)
- Sgms1 (sphingomyelin synthase 1)
- Fem1b (fem 1 homolog b)
- Rapgef3 (Rap guanine nucleotide exchange factor (GEF) 3)
- Gper1 (G protein-coupled estrogen receptor 1)
- Gjd2 (gap junction protein, delta 2)
- Rps6 (ribosomal protein S6)
- Samd4 (sterile alpha motif domain containing 4)
- Prlr (prolactin receptor)
- Akap5 (A kinase anchor protein 5)
- Pask (PAS domain containing serine/threonine kinase)
- Gal (galanin and GMAP prepropeptide)
- Kl (klotho)
- Gck (glucokinase)
- Ace (angiotensin I converting enzyme)
- Esr2 (estrogen receptor 2 (beta))
- Cacna1e (calcium channel, voltage-dependent, R type, alpha 1E subunit)
- Sgpp2 (sphingosine-1-phosphate phosphatase 2)
- Afmid (arylformamidase)
- Hmga1 (high mobility group AT-hook 1)
- Glis3 (GLIS family zinc finger 3)
- Clock (clock circadian regulator)
- Cartpt (CART prepropeptide)
- Tgfbi (transforming growth factor, beta induced)
- Mafa (MAF bZIP transcription factor A)
- Cacna1d (calcium channel, voltage-dependent, L type, alpha 1D subunit)
- Bmal1 (basic helix-loop-helix ARNT like 1)
- Cdkal1 (CDK5 regulatory subunit associated protein 1-like 1)
- Col5a3 (collagen, type V, alpha 3)
- Pdx1 (pancreatic and duodenal homeobox 1)
- Lep (leptin)
- Lrp5 (low density lipoprotein receptor-related protein 5)
- Nampt (nicotinamide phosphoribosyltransferase)
- Aldh1b1 (aldehyde dehydrogenase 1 family, member B1)
- Bad (BCL2-associated agonist of cell death)
- Pbx1 (pre B cell leukemia homeobox 1)
- Trh (thyrotropin releasing hormone)
- Ucn3 (urocortin 3)
- Lpin1 (lipin 1)
- Slc9b2 (solute carrier family 9, subfamily B (NHA2, cation proton antiporter 2), member 2)
- Il6 (interleukin 6)
- Slc30a8 (solute carrier family 30 (zinc transporter), member 8)
- Cadps2 (Ca2+-dependent activator protein for secretion 2)
- Abcc8 (ATP-binding cassette, sub-family C member 8)
- Nkx6-1 (NK6 homeobox 1)
- Gem (GTP binding protein overexpressed in skeletal muscle)
- Sytl1 (synaptotagmin-like 1)
- Prkcd (protein kinase C, delta)
- E2f1 (E2F transcription factor 1)
- Stxbp3 (syntaxin binding protein 3)
- Fam3b (FAM3 metabolism regulating signaling molecule B)
- Unc13a (unc-13 homolog A)
- Prkaa2 (protein kinase, AMP-activated, alpha 2 catalytic subunit)
- Rims2 (regulating synaptic membrane exocytosis 2)
- Hipk3 (homeodomain interacting protein kinase 3)
- Cyb5r4 (cytochrome b5 reductase 4)
- Nnt (nicotinamide nucleotide transhydrogenase)
- Foxa1 (forkhead box A1)
- Eif2s1 (eukaryotic translation initiation factor 2, subunit 1 alpha)
- Kmt2b (lysine (K)-specific methyltransferase 2B)
- Bglap (bone gamma carboxyglutamate protein)
- Snap25 (synaptosomal-associated protein 25)
- Hprt1 (hypoxanthine phosphoribosyltransferase 1)
- Fkbp1b (FK506 binding protein 1b)
- Gpr68 (G protein-coupled receptor 68)
- Rarres2 (retinoic acid receptor responder (tazarotene induced) 2)
- Lepr (leptin receptor)
- Mapk8 (mitogen-activated protein kinase 8)
- Ank2 (ankyrin 2, brain)
- Gpd2 (glycerol phosphate dehydrogenase 2, mitochondrial)
- Cisd2 (CDGSH iron sulfur domain 2)
- Nkx2-2 (NK2 homeobox 2)
- Itpr1 (inositol 1,4,5-trisphosphate receptor 1)
- Sox4 (SRY (sex determining region Y)-box 4)
- Chrm3 (cholinergic receptor, muscarinic 3, cardiac)
- INS
- Pcsk2 (proprotein convertase subtilisin/kexin type 2)
- Alx3 (aristaless-like homeobox 3)
- Rnf213 (ring finger protein 213)
- Pfkm (phosphofructokinase, muscle)
- Irs1 (insulin receptor substrate 1)
